Disease: Meckel syndrome 3
Species: Homo sapiens
Database: Rat Genome Database disease ontology annotations
Description: A Meckel syndrome that has material basis in an autosomal recessive mutation of the TMEM67 gene on chromosome 8q22.1.
Identifier: DOID:0070117
Synonyms: Meckel-Gruber Syndrome, Type 3; Meckel syndrome type 3; MKS3
Parent terms: is a Meckel syndrome; is a polycystic kidney disease; is a Encephalocele; is a Ciliary Motility Disorders
Evidence codes: EXP inferred from experiment; IAGP association of genotype and phenotype; ISO sequence orthology

Genes annotated directly (1):
- TMEM67 (transmembrane protein 67): EXP from CTD; IAGP from ClinVar; IAGP from OMIM; 24 more
